Gene set: PMC4327822 F5
Species: Homo sapiens
Database: Enrichr library PFOCR Pathways 2023
Study: PMC4327822
Set type: genes read from a pathway figure of a published paper
Resource: https://pfocr.wikipathways.org/

Genes (10):
EEF2, EEF2K, ELF2, MTOR, PDK1, PDK2, RAF1, RHEB, TSC1, TSC2
